Gene class: Methotrexate resistance
Species: Homo sapiens
Database: Human Protein Atlas

Genes (1):
- DHFR (dihydrofolate reductase)
